# melanotroph

Organism: Homo sapiens
Source: Harmonizome dataset TISSUES Text-mining Tissue Protein Expression Evidence Scores
Set type: tissue
Association: protein-tissue associations from automated text-mining of biomedical literature
Measurement: association by text-mining

A pituitary cell type that elaborates melanocyte-stimulating hormone and beta-endorphins. Melanotrophs are abundant in animals that have a pars intermedia adenohypophyseos; humans have very few. (BRENDA Tissue and Enzyme Source Ontology, BTO_0002277)

Genes (61):
POMC TBX19 DRD2 RPIA GOLGA2 RAPGEF4 TRH GABBR1 PITX1 BOC DOCK11 CRH NEFL PECR SCG5 NPY PANX3 RAB3A PRL PANX2 NPS AKAP1 ETV1 GAST SDCBP
RB1 HTN3 PCSK2 TGOLN2 KCNMA1 CTNNBIP1 REG3A E2F3 CRYGD VGF AKAP13 CTSH NTS PAM PYCR1 PANX1 ADCYAP1 SYT1 ID3 HTR2C SCN4A RAP2B RAB1B SAR1A ARF3
SKP2 FTL SCG2 FTH1 ID2 HTR1A NSF ADCY2 LAMB2 ID1 SLC6A7
